# IRX2 (iroquois homeobox 2)

Organism: Homo sapiens
Source: ChEA3 tissue library, muscle
Content: genes co-expressed with the factor in samples of this tissue

Co-expressed genes (299):
IRX1, NKX2-5, TRPC3, IRX4, NKX2-6, C1QTNF4, FBN2, FAM201B, GATA5, RP11-578F21.10, DOK4, WFIKKN1, KLHL14, ZSCAN1, GJA3, RADIL, SMAD6, BMP2, OBSL1, ATP1A1, KNDC1, GGT3P, PNMA3, ARTN, TAFA4,
ANKRD63, HOXB1, SORCS1, ABCB10P4, SPSB4, WNT2, ADGRB2, PCYT1B, MCRIP2P1, ID4, NPY5R, PTH1R, MACROH2A2, SHROOM2, RP11-561C5.4, RP11-536P16.5, MYCN, LBH, CREM, DIPK1B, UNCX, WDR86, TLE6, IRX3, LIX1,
FOXH1, VCAM1, BAMBI, CENPVL3, KIF26B, RTN4RL1, SORCS3, DOC2GP, SLC30A3, GCK, CPS1, EPHB3, LRRN4, BRINP2, COL22A1, IRX2-DT, MAGEF1, PLPPR3, TGIF2, ZNF219, EXTL3, ZSCAN18, DPP3P2, EPHA8, GGT2P,
VSTM2L, TBX10, BEX4, ISOC1, MIR1915HG, FAM222A, TBX2, GATA4, ZMYM3, CACNB2, GAL3ST3, SIX5, PPP1R26, COL18A1, SOX12, IRX5, FGF18, NLGN3, NINL, EFHC2, CDH3, SALL2, KCNJ5, FBH1, IGSF3,
SLIT1, EMILIN2, JPH3, TM7SF2, ERBB2, ELFN1, CLCNKA, SREBF2, PPP2R1A, REEP6, CENPVL1, RP11-141O19.1, CPSF1, MMP15, HCN4, RP11-1348G14.6, SMO, EPOR, DAB1, CPNE4, EZR, COQ8B, IRF2BPL, PCDHB15, PDK1,
TMEM200C, CLCNKB, TRH, IGKV2OR2-8, RIMS3, QPRT, DACT1, NUDT4, EHMT2, SACK1H, CERS4, MAGED2, CYFIP2, GATA6, PTH2, FGFR3, TMEM163, DHRS13, CLDN19, TMEFF1, ZC4H2, AKAP8L, PCDHA2, NISCH, IGKV2OR2-7,
IGKV2OR2-7D, CBX4, PPP1R13B, NAA40, PRDM16, ADGRG7, HIC2, EPB41L3, SC5D, CTTNBP2, PIGQ, ZNRF3, TMEM185A, PDE6B, MASP1, MAPK4, MSX2, OGDHL, ZCCHC3, BMP7, APBB1, CLDN6, CCDC102A, MGAT3, PKP2,
DSP, DLG3, BRAT1, LPAR2, PTPRD, RP11-344E13.1, PYGB, CACFD1, MYH6, ETV1, RND2, DMRTC1B, NTN3, LRFN1, ARHGAP42, PDGFD, TMEM129, LMNTD2, ZNF467, PLD3, SPINT2, INTS6L, EFNB3, PRKCZ, PFKP,
BEX3, TSEN54, TRIM24, ZNF48, RHOT2, FAM131C, RP11-175E9.2, MDK, GP1BB, TBKBP1, ARID3B, CASKIN1, CTPS2, KRT8P43, AC010980.2, PGAM1, VWC2, TSPYL3, SMIM10L2A, SAMD10, USP11, SLC25A6, ISYNA1, GPR143, MEIS2,
LSR, DMRTC1, CNTN5, ABCB10P1, TMC6, AC008132.14, CRIP2, AL034550.1, STRN4, FGF10, RCOR2, ZNF837, PCDHAC1, MEX3A, NUTM2F, USH1G, PRXL2B, CORIN, RASL11B, BIK, FIGNL2, PNMA8B, KCNH2, AKIRIN1, NRTN,
WDR6, CYTH2, NME4, PLEKHG4B, RP11-554D14.2, NR2F6, BBS1, TMEM259, UNC119, MAPKBP1, TNFRSF19, TBX20, CCDC141, SPPL3, RHPN1, KIF26A, EMID1, DDR1, CGNL1, LLGL2, KLHDC8B, KCNH7, WNT11, RP11-262H14.5, ODAM,
DDI1, BBLN, DNAJC6, ARID3A, TRIM28, CDC42BPG, MCC, KCTD15, SCAP, NPFFR2, ADGRL1, RNF224, MACROH2A1, JUP, PCDHA3, NRSN2, CCDC160, TMEM125, HACD1, ASTN1, SLC8A1, NID2, AP000438.4, LRRC41
